Organism: Homo sapiens
Source: Harmonizome dataset GO Biological Process Annotations 2023
Set type: biological process
Association: gene-biological process associations from curated gene annotations
Measurement: association by literature curation

Genes (9):
- OSBPL11 (oxysterol binding protein like 11)
- LCP1 (lymphocyte cytosolic protein 1)
- PLIN5 (perilipin 5)
- PLIN2 (perilipin 2)
- PLIN3 (perilipin 3)
- FITM1 (fat storage inducing transmembrane protein 1)
- FITM2 (fat storage inducing transmembrane protein 2)
- APOC4 (apolipoprotein C4)
- CIDEA (cell death inducing DFFA like effector a)

Set: positive regulation of sequestering of triglyceride
Any process that increases the rate, frequency or extent of sequestering of triglyceride. Triglyceride sequestration is the process of binding or confining any triester of glycerol such that it is separated from other components of a biological system. (Gene Ontology, GO_0010890)
Link: http://amigo.geneontology.org/amigo/term/GO_0010890
